# CELF3

Organism: Homo sapiens
Source: miEAA, miRTarBase mature

microRNAs (4):
hsa-miR-4640-5p, hsa-miR-4726-5p, hsa-miR-4755-3p, hsa-miR-885-3p
